Organism: Xenopus laevis
Source: Gene Ontology annotations
Aspect: molecular function
Evidence codes: IEA electronic annotation

Genes annotated directly (1):
- afmid.L: enables, IEA

GO term: arylformamidase activity
Catalysis of the reaction: N-formyl-L-kynurenine + H2O = formate + L-kynurenine.
Identifier: GO:0004061
Parent terms: is a hydrolase activity, acting on carbon-nitrogen (but not peptide) bonds, in linear amides
